organic substance transport (GO:0071702)
Homo sapiens, miEAA, GO Annotations indirect mature

microRNAs (57):
- hsa-miR-106a-5p
- hsa-miR-106b-5p
- hsa-miR-1234-3p
- hsa-miR-124-3p
- hsa-miR-125a-3p
- hsa-miR-150-5p
- hsa-miR-17-5p
- hsa-miR-186-3p
- hsa-miR-18a-3p
- hsa-miR-1913
- hsa-miR-20a-5p
- hsa-miR-20b-5p
- hsa-miR-2355-5p
- hsa-miR-26b-5p
- hsa-miR-302a-3p
- hsa-miR-302b-3p
- hsa-miR-302c-3p
- hsa-miR-302d-3p
- hsa-miR-302e
- hsa-miR-324-3p
- hsa-miR-361-3p
- hsa-miR-372-3p
- hsa-miR-373-3p
- hsa-miR-3934-5p
- hsa-miR-4252
- hsa-miR-449b-3p
- hsa-miR-4691-3p
- hsa-miR-4707-3p
- hsa-miR-4726-3p
- hsa-miR-4731-5p
- hsa-miR-4793-3p
- hsa-miR-484
- hsa-miR-508-5p
- hsa-miR-5089-5p
- hsa-miR-512-3p
- hsa-miR-5186
- hsa-miR-519d-3p
- hsa-miR-520a-3p
- hsa-miR-520b-3p
- hsa-miR-520c-3p
- hsa-miR-520d-3p
- hsa-miR-520e-3p
- hsa-miR-520g-3p
- hsa-miR-520h
- hsa-miR-526b-3p
- hsa-miR-5589-5p
- hsa-miR-619-5p
- hsa-miR-6506-5p
- hsa-miR-6778-3p
- hsa-miR-6802-3p
- hsa-miR-6879-3p
- hsa-miR-6887-3p
- hsa-miR-7107-5p
- hsa-miR-764
- hsa-miR-769-3p
- hsa-miR-7703
- hsa-miR-93-5p
